PMC6105627-PHY2-6-e13831-s001.xlsx-Supplementary Table 6-TNF Pathway Genes Up-Regulated By MSCs
Homo sapiens, Enrichr library Rummagene signatures

Study: PMC6105627
Set type: gene sets mined from supplementary tables of open-access papers
Resource: https://rummagene.com/

Labelled up (20):
BHLHE40 CCNL1 FOS G0S2 GADD45B GEM HES1 ID2 JUNB KLF2 NFIL3 NINJ1 NR4A1 NR4A2 PER1 PTX3 SLC2A14 SLC2A3 SPSB1 ZFP36
